Organism: Homo sapiens
Source: Probes & Drugs

Targets (14):
- ADORA3 (adenosine A3 receptor): biochemical pActivity 5.57
- AGTR1 (angiotensin II receptor type 1): biochemical pActivity 4.68
- CCKAR (cholecystokinin A receptor): biochemical pActivity 4.96
- DRD1 (dopamine receptor D1): biochemical pActivity 4.63
- DRD3 (dopamine receptor D3): biochemical pActivity 4.68
- ESR1 (estrogen receptor 1): biochemical pActivity 4.77
- F2 (coagulation factor II, thrombin): biochemical pActivity 4.58
- PTGS1 (prostaglandin-endoperoxide synthase 1): biochemical pActivity 5.7
- PTGS2 (prostaglandin-endoperoxide synthase 2): biochemical pActivity 5.32
- SLC6A2 (solute carrier family 6 member 2): biochemical pActivity 4.88
- SLC6A3 (solute carrier family 6 member 3): biochemical pActivity 4.55
- SLC6A4 (solute carrier family 6 member 4): biochemical pActivity 4.57
- TPH1 (tryptophan hydroxylase 1): inhibitor; drug target
- TPH2 (tryptophan hydroxylase 2): biochemical pActivity 6.15

Compound: TELOTRISTAT
